Experiment (factor, cell type, genome): GABPA GM12878 HG19
Species: Homo sapiens
Database: ChEA3, ENCODE ChIP-seq library
Content: genes bound by the factor in one ENCODE ChIP-seq experiment

Putative targets (2346):
AAAS, AAK1, AAMP, ABCA11P, ABCD4, ABHD13, ABHD17A, ABITRAM, ABRAXAS2, ACAD10, ACAD11, ACAP2, ACAT2, ACBD3, ACBD5, ACBD6, ACER2, ACO2, ACOT13, ACOT8, ACOX1, ACOX3, ACP2, ACSF3, ACTR2,
ACTR6, ADAM17, ADAT1, ADAT2, ADH5, ADIPOR2, ADPRS, ADRM1, ADSL, AFG1L, AFG2A, AFTPH, AGGF1, AGK, AGO3, AK2, AKAP10, AKAP17A, AKR1A1, AKT2, ALG10, ALG10B, ALG13, ALG8, ALKBH1,
ALKBH2, ALKBH3, ALKBH4, AMD1, ANAPC11, ANAPC4, ANKEF1, ANKRD16, ANKRD40, ANKRD54, ANKS1A, ANKS3, ANTKMT, AP1B1, AP1G1, AP1M1, AP1S2, AP2B1, AP2S1, AP3D1, AP4B1, AP4M1, AP5M1, AP5Z1, APEH,
APH1A, APLP2, APOM, APPL2, APTX, AQR, AREL1, ARF4, ARFGAP1, ARFIP1, ARFIP2, ARFRP1, ARHGAP30, ARHGEF18, ARID3B, ARIH2, ARL16, ARL5B, ARL6, ARMC7, ARPC2, ARPC3, ARPC4, ARPC4-TTLL3, ARPC5L,
ARPP19, ARV1, ASAH2B, ASB1, ASB3, ASB6, ASCC2, ASXL1, ATAD1, ATAD3B, ATE1, ATG13, ATG16L1, ATG2B, ATG4A, ATG4B, ATP13A1, ATP5F1B, ATP5F1C, ATP5F1E, ATP5ME, ATP5MK, ATP5PD, ATP6AP2, ATP6V0A2,
ATP6V1D, ATP6V1E1, ATP6V1G2, ATP7A, ATPAF1, ATXN10, ATXN2, ATXN7L3B, AUP1, AZIN1, B3GALT4, B3GAT3, B4GALT7, BABAM1, BAG4, BAK1, BBS1, BBS10, BBS4, BCAS3, BCAT2, BCDIN3D, BCKDK, BCL2L13, BCLAF1,
BDNF-AS, BECN1, BET1L, BFAR, BIN3, BIRC6, BLOC1S5, BLOC1S5-TXNDC5, BLOC1S6, BLTP2, BLZF1, BMS1P1, BMS1P4, BOD1L1, BORCS5, BPGM, BRAP, BRD9, BRF2, BRIX1, BTD, BTF3, BTG1, BUB3, BUD13,
BYSL, BZW1, C1D, C1QBP, CAB39L, CACYBP, CAGE1, CALR3, CALU, CANX, CAP1, CAPZB, CARD8, CARD8-AS1, CARS1, CATSPERG, CBR4, CCAR2, CCDC121, CCDC134, CCDC137, CCDC14, CCDC15, CCDC150, CCDC152,
CCDC22, CCDC25, CCDC28A, CCDC39, CCDC47, CCDC51, CCDC57, CCDC61, CCDC71, CCDC77, CCDC82, CCDC88B, CCDC9, CCDC90B, CCDC93, CCDC97, CCM2, CCNC, CCNH, CCNL2, CCP110, CCT2, CCT5, CCT6A2P, CCT6B,
CCT7, CCZ1, CCZ1B, CD2BP2, CD33, CDC123, CDC16, CDC20, CDC26, CDC37, CDC37L1, CDC42SE1, CDC50A, CDCA5, CDCA8, CDK11A, CDK11B, CDK4, CDK5, CDK5RAP1, CDK5RAP2, CDK7, CDK9, CDKL3, CDKN2AIP,
CEBPZ, CELF1, CENPH, CENPP, CENPQ, CEP164, CEP170, CEP41, CEP44, CEP55, CEP63, CEP83, CEP89, CES2, CFAP53, CFAP57, CFDP1, CFL1, CFL1P1, CGGBP1, CHAF1B, CHAMP1, CHCHD2, CHCHD3, CHCHD5,
CHD8, CHERP, CHMP1A, CHMP2A, CHMP4B, CHMP5, CHPF2, CHTF8, CHUK, CIAO1, CIAO2B, CINP, CIP2A, CIPC, CIRSR, CLASRP, CLCN6, CLDN12, CLEC16A, CLINT1, CLN5, CLNS1A, CLP1, CLPP, CLTA,
CLTC, CMTM6, CNOT10, CNOT8, CNST, CNTROB, COA4, COA5, COASY, COG1, COG4, COG7, COG8, COMMD2, COMMD6, COP1, COPG2, COPS2, COPS4, COPS7A, COPS7B, COPS9, COQ10A, COQ10B, COQ3,
COQ4, COQ8B, COX16, COX17, COX4I1, COX5B, COX6A1, COX6B1, COX7A2, COX7C, COX8A, CPD, CPEB3, CPEB4, CPSF1, CPSF3, CPSF4, CPSF6, CPSF7, CPTP, CRADD, CREB3, CREBZF, CRIPT, CRK,
CRTC2, CSGALNACT2, CSNK1A1, CSNK1D, CSNK1G1, CSNK2A1, CSTF2, CSTF2T, CSTF3, CTDNEP1, CTR9, CTSO, CTTN, CTU1, CUL4A, CUL7, CUTC, CWC15, CWC22, CWC25, CYB561, CYB561A3, CYB561D2, CYB5D2, CYP4V2,
CYRIB, CYTH2, DBNL, DBT, DCAF10, DCAF15, DCAF16, DCAF4, DCAF7, DCAKD, DCDC1, DCLRE1C, DCP1A, DCTN3, DCTN5, DCUN1D5, DDOST, DDTL, DDX11, DDX12P, DDX18, DDX19A, DDX20, DDX24, DDX27,
DDX46, DDX47, DDX49, DDX50, DDX55, DEDD, DELE1, DEPDC1B, DEPDC4, DERL2, DET1, DGUOK, DHODH, DHPS, DHRS7B, DHX30, DHX33, DHX36, DHX38, DHX57, DHX8, DIAPH1, DIAPH3, DIDO1, DIP2B,
DIS3, DIS3L2, DISP1, DLGAP5, DLST, DMAC2, DMAP1, DMTF1, DMWD, DNAAF4-CCPG1, DNAAF5, DNAH7, DNAJA1, DNAJB14, DNAJB6, DNAJB9, DNAJC14, DNAJC2, DNAJC24, DNAJC25, DNAJC25-GNG10, DNAL4, DNLZ, DNM2, DNTTIP2,
DOCK4, DOCK9, DPAGT1, DPCD, DPH2, DPH3, DPH7, DPM3, DPP3, DPP9, DPY19L4, DR1, DRAP1, DRG2, DROSHA, DSTYK, DTD1, DTWD1, DUS1L, DUT, DXO, DYNLL1, DYNLRB1, DYNLRB2, DYNLT2,
DZIP3, E2F4, EAF1, EARS2, EBLN3P, ECD, ECSIT, EDC3, EDC4, EDEM3, EDF1, EEF1B2, EEFSEC, EFCAB11, EFCAB6, EFCAB7, EFHC1, EHD3, EIF2A, EIF2B1, EIF2B2, EIF2B4, EIF2D, EIF3CL, EIF3D,
EIF3F, EIF3G, EIF3H, EIF3I, EIF3K, EIF3L, EIF3M, EIF4A1, EIF4E2, EIF4EBP1, EIF4EBP2, EIF6, ELAC1, ELAC2, ELMOD2, ELOA, ELOC, ELOF1, ELP2, EMC3, EMC4, EMC8, EME1, EME2, EMG1,
ENDOV, ENO1-AS1, ENOX2, ENPP4, ENTPD3-AS1, ENTR1, ENY2, EPN1, ERBB2, ERCC1, ERCC3, ERCC4, ERCC5, ERCC6L2-AS1, ERGIC1, ERGIC3, ERI1, ERI2, ERLEC1, ERLIN2, ERP44, ERVK13-1, ESCO1, ETF1, ETV3,
EXD2, EXD3, EXO1, EXOC1, EXOC2, EXOC3, EXOC5, EXOC7, EXOSC3, EXOSC4, EXOSC6, EXT1, EYA3, FAF2, FAM114A2, FAM120AOS, FAM120B, FAM149B1, FAM156A, FAM161B, FAM168B, FAM174A, FAM234A, FAM32A, FAM50B,
FAM76B, FAM86C1P, FAM8A1, FAM91A1, FANCD2, FANCF, FANCG, FANCI, FANCM, FARSA, FASTKD4, FASTKD5, FBXL14, FBXL18, FBXL6, FBXL9P, FBXO22, FBXO24, FBXO28, FBXO33, FBXO38, FBXO46, FBXW11, FBXW2, FBXW8,
FBXW9, FCF1, FEM1B, FEN1, FIBP, FICD, FIZ1, FKBP1A, FKBP1A-SDCBP2, FKBP2, FKBP3, FKBPL, FLAD1, FOXRED1, FRA10AC1, FRS2, FSIP1, FUBP3, FUZ, FYRD1, G2E3, G3BP2, G6PC3, G6PD, GABARAPL2,
GAK, GALE, GALK2, GANAB, GAPVD1, GAR1, GARRE1, GATAD1, GATB, GBA2, GCC1, GCC2, GCN1, GDAP1, GDAP2, GEMIN6, GEMIN7, GEMIN8, GEN1, GFM1, GFM2, GFOD3P, GFUS, GGCT, GHITM,
GIN1, GINS2, GIT2, GLB1L, GLI4, GLT8D1, GLYCTK, GMPR2, GNA12, GNAI3, GNAS-AS1, GNL2, GNPTG, GOLGA1, GOLGB1, GOLPH3, GON4L, GOSR1, GOSR2, GPAA1, GPALPP1, GPATCH11, GPATCH2, GPATCH4, GPATCH8,
GPR107, GPR108, GPS1, GPS2, GRPEL2, GSTCD, GSTO2, GTF2A2, GTF2F1, GTF2H1, GTF2H2, GTF2H2B, GTF2H2C, GTF2H2C_2, GTF2H3, GTF2IRD2, GTF2IRD2B, GTF3C1, GTF3C3, GTF3C5, GTPBP4, GTSE1, GTSF1, GUSBP1, GUSBP4,
HACL1, HARBI1, HARS1, HARS2, HAT1, HAUS6, HCCS, HCLS1, HDAC8, HDHD2, HEATR1, HEATR5B, HELQ, HEMK1, HERPUD2, HGS, HIF1AN, HIGD2A, HIGD2B, HINFP, HIPK1, HIRA, HIRIP3, HJURP, HM13,
HMBS, HMGN4, HMGXB3, HNRNPA1L2, HNRNPUL2, HNRNPUL2-BSCL2, HPD, HRAS, HSBP1, HSCB, HSPA5, HSPE1, HSPE1-MOB4, HSPH1, HUS1, HYCC2, IARS2, IDH3B, IDI1, IER2, IFNGR1, IFT20, IFT22, IFT43, IFT56,
IFT70B, IFT81, IGHMBP2, IK, IMP4, IMPA1, IMPACT, INCENP, ING4, INO80B, INO80B-WBP1, INO80C, INO80E, INPP5B, INPP5K, INSIG2, INTS1, INTS11, INTS12, INTS5, INTS9, IP6K1, IPO4, IPO7, IPO8,
IPPK, IQGAP3, IRF7, ISY1, ISY1-RAB43, ITFG2, ITGB1BP1, ITGB3BP, ITPA, JAGN1, JMJD4, JMJD8, JPX, JRK, JRKL, KARS1, KAT7, KAT8, KATNIP, KBTBD4, KBTBD6, KCTD5, KDM4D, KDM5A, KHDC4,
KHDRBS1, KIAA0319L, KIAA0753, KIF14, KIF18B, KIF20A, KIF22, KIF23, KIF2C, KIF3B, KIF4A, KIF9, KIN, KLC2, KLHDC2, KLHDC3, KLHDC4, KLHL18, KLHL20, KLHL28, KLHL6, KNTC1, KRIT1, KRR1, KRT10-AS1,
KTI12, KYAT1, L3MBTL2, LAMTOR3, LAP3, LARP4, LARP7, LARS1, LAS1L, LATS1, LCMT2, LDB1, LEMD3, LENG1, LEPR, LEPROTL1, LETM1, LIG4, LIN37, LIN7C, LINC00235, LINC00265, LINC00526, LINC00921, LINC01530,
LIPT1, LLPH, LMAN2, LMBRD2, LMNB2, LNP1, LOH12CR2, LONP2, LPXN, LRRC41, LRRC46, LRRC47, LRRC49, LRRC58, LRRC8A, LRRFIP2, LRWD1, LSG1, LSM1, LSM3, LSM4, LSR, LTN1, LTV1, LUC7L,
LUC7L2, LUZP6, LYAR, LYPLA2, LYSMD1, LZTFL1, LZTR1, M6PR, MAD2L1BP, MAEA, MAGED1, MAGEF1, MAGEH1, MAGOH, MAK16, MAN1A2, MANBAL, MANF, MAP2K5, MAP2K6, MAP3K13, MAP3K7, MAP9, MAPDA, MAPK1IP1L,
MAPKAP1, MARCHF5, MARCHF6, MARF1, MARK3, MARS1, MBD1, MBD5, MBTPS2, MCAT, MCM10, MCM4, MCM5, MCM7, MCM8, MCOLN2, MCRIP1, MCRS1, MDH1, MDH2, MDM4, MDN1, ME2, MEA1, MED10,
MED13L, MED15, MED17, MED18, MED20, MED23, MED29, MED31, MED6, MED7, MED8, MELK, METAP2, METTL13, METTL14, METTL17, METTL18, METTL21A, METTL25B, METTL2A, METTL2B, METTL3, METTL6, METTL9, MFAP1,
MFAP3, MFN1, MGAT2, MIB2, MIEF1, MIGA1, MIMS1, MINDY1, MINDY3, MIR1181, MIR1539, MIR212, MIR2861, MIR3175, MIR320A, MIR3610, MIR3655, MIR3928, MIR4453, MIR4453HG, MIR4519, MIR4530, MIR611, MIR658, MIS12,
MITD1, MKRN1, MKRN2, MLLT1, MLLT11, MMAA, MMUT, MNAT1, MOAP1, MOCS3, MOGS, MON1B, MON2, MORC3, MORN2, MOSPD1, MOSPD2, MPV17, MPZL3, MRM2, MRPL1, MRPL10, MRPL12, MRPL13, MRPL18,
MRPL20, MRPL21, MRPL23, MRPL24, MRPL27, MRPL28, MRPL3, MRPL30, MRPL33, MRPL39, MRPL40, MRPL43, MRPL44, MRPL47, MRPL48, MRPL50, MRPL52, MRPL54, MRPL58, MRPS10, MRPS16, MRPS18A, MRPS18C, MRPS21, MRPS22,
MRPS23, MRPS26, MRPS31, MRPS33, MRPS34, MRTFA, MSANTD4, MTERF1, MTERF4, MTF1, MTFR1L, MTG1, MTG2, MTHFR, MTIF2, MTMR14, MTMR2, MTMR9, MTOR, MTPN, MTR, MTRF1, MTRF1L, MTX2, MTX3,
MUL1, MUS81, MYBBP1A, MYCBP, MYH9, MYL12B, MYL6B, MYO19, NAA10, NAA20, NAA60, NABP2, NAIF1, NARS1, NASP, NAT14, NAT9, NAXD, NCAPG, NCBP1, NCBP2, NCSTN, NDC1, NDOR1, NDUFA1,
NDUFA12, NDUFA13, NDUFA2, NDUFAB1, NDUFAF1, NDUFB3, NDUFB5, NDUFB6, NDUFB7, NDUFB9, NDUFS1, NDUFS3, NDUFS8, NECAP1, NECAP2, NEDD1, NEK9, NELFB, NEMP1, NEU3, NFE2L1, NFKBIB, NFKBIL1, NFS1, NFX1,
NFXL1, NGDN, NGRN, NIF3L1, NIFK, NIPA2, NIPBL, NIT1, NKAP, NKAPP1, NKIRAS1, NKIRAS2, NME1, NME1-NME2, NME7, NMNAT1, NOC2L, NOC3L, NOL10, NOL12, NOL6, NOL7, NOL8, NOLC1, NOM1,
NOP10, NOP2, NOP53, NOP58, NOSIP, NPLOC4, NPRL2, NR1H2, NRAS, NSA2, NSL1, NSMCE1, NSMCE4A, NSUN5, NSUN5P1, NSUN5P2, NSUN6, NT5C, NTHL1, NTMT1, NUB1, NUBP1, NUDC, NUDCD1, NUDCD3,
NUDT1, NUDT12, NUDT13, NUDT21, NUDT22, NUDT5, NUDT6, NUF2, NUFIP1, NUFIP2, NUMA1, NUP107, NUP155, NUP160, NUP214, NUP35, NUP54, NUP88, NUS1, NUTF2, NXT1, OCIAD1, ODF2, OFD1, OGFOD1,
OGFOD2, OGG1, OPA1, ORC1, ORC3, ORMDL2, OSBPL11, OSGEPL1, OST4, OTUB1, OTUD5, OTUD7B, OVCA2, PAAF1, PAFAH1B2, PAFAH2, PAIP2, PALB2, PANK3, PANX1, PAPSS1, PARG, PARL, PARP11, PARP4,
PARS2, PATZ1, PAXBP1-AS1, PCBP2, PCED1A, PCGF1, PCID2, PCSK7, PCYT1A, PDAP1, PDCD10, PDCD11, PDCD2, PDCD6, PDCD6IP, PDCD7, PDE12, PDF, PDIA6, PDPK1, PDSS1, PDZD11, PEMT, PEX11A, PEX12,
PEX26, PEX3, PEX6, PEX7, PFDN2, PFDN5, PFN1, PGAM5, PGAP3, PGAP6, PGBD4, PGGT1B, PGK1, PGS1, PHAX, PHB2, PHF5A, PHOSPHO2, PHRF1, PIBF1, PICK1, PIGC, PIGF, PIGG, PIGL,
PIGM, PIGO, PIGQ, PIGT, PIGY, PIH1D1, PIH1D2, PIK3C3, PIK3R4, PIP4K2B, PKIB, PLD3, PLEKHM3, PLK4, PLPBP, PLPP6, PLRG1, PMM2, PMPCA, PMPCB, PMS2P3, PNISR, PNKD, PNN, PNPLA4,
POFUT2, POGZ, POLA1, POLDIP2, POLDIP3, POLG2, POLL, POLM, POLQ, POLR1C, POLR2C, POLR2G, POLR2H, POLR2J3, POLR2J4, POLR2K, POLR2M, POLR3A, POLR3B, POLR3C, POLR3D, POLRMT, POM121, POM121C, POMP,
POP5, PPAN, PPAN-P2RY11, PPHLN1, PPIB, PPID, PPIE, PPIEL, PPIG, PPIH, PPIL2, PPIL4, PPM1G, PPME1, PPP1CA, PPP1R35, PPP2R1A, PPP2R5E, PPP4C, PPP4R3B, PPP6C, PPRC1, PRCC, PRDM15, PRDM4,
PRELID1, PRIM2, PRKAB1, PRKAG1, PRKCSH, PRKDC, PRMT6, PRORP, PRP4K, PRPF18, PRPF19, PRPF3, PRPF31, PRPF38A, PRPF38B, PRPF4, PRPF6, PRPF8, PRR14L, PRSS30P, PRUNE1, PSEN1, PSENEN, PSMA5, PSMA6,
PSMB1, PSMB3, PSMB4, PSMB7, PSMC1, PSMC2, PSMC3, PSMC3IP, PSMC4, PSMC5, PSMC6, PSMD10, PSMD11, PSMD12, PSMD13, PSMD14, PSMD4, PSMD6, PSMD7, PSMD8, PSMD9, PSME3, PSME3IP1, PSMG3, PSMG3-AS1,
PTAR1, PTCD1, PTPN1, PTPN11, PTPN23, PTRH1, PTRH2, PUM3, PUS3, PWP2, PYCR2, PYGO2, PYROXD1, QARS, RAB11A, RAB11B, RAB18, RAB24, RAB3GAP2, RAB40C, RAB4B, RAB4B-EGLN2, RAB5A, RAB5B, RAB5C,
RAB7A, RAB8A, RABEPK, RABGAP1, RABGEF1, RAC1, RAC2, RACK1, RAD1, RAD18, RAD21, RAD23A, RAD51AP1, RAD51C, RAD54L, RAE1, RAI1, RALA, RAMAC, RAP2C, RARS1, RARS2, RB1, RB1CC1, RBAK,
RBM22, RBM28, RBM3, RBM34, RBM45, RBM48, RBM6, RBMX2, RBSN, RCHY1, RECQL5, RER1, RETREG2, REXO4, RFC2, RFC3, RFC4, RFNG, RFWD3, RFXANK, RGL2, RGP1, RGS5, RHOT2, RIC3,
RING1, RINT1, RIOK1, RLIM, RMDN1, RMND1, RMND5B, RNASEH1, RNASEH1-DT, RNF113A, RNF115, RNF121, RNF123, RNF167, RNF168, RNF185, RNF20, RNF214, RNF25, RNF31, RNF34, RNF4, RNF41, RNF6, RNGTT,
RNMT, ROMO1, RP9, RPA2, RPAIN, RPAP1, RPE, RPF1, RPF2, RPIA, RPL11, RPL13, RPL13A, RPL13AP5, RPL18, RPL18A, RPL24, RPL26, RPL26L1, RPL27, RPL28, RPL29, RPL3, RPL30, RPL31,
RPL32, RPL32P3, RPL34, RPL35, RPL36AL, RPL37, RPL37A, RPL38, RPL4, RPL41, RPL8, RPLP0, RPLP1, RPP14, RPRD1B, RPS13, RPS14, RPS15, RPS16, RPS17, RPS19BP1, RPS20, RPS21, RPS25, RPS26,
RPS27, RPS2P32, RPS3, RPS3A, RPS5, RPS6, RPS6KC1, RPS7, RPSA, RRAGA, RRN3, RRP12, RRP15, RRP36, RRS1, RSBN1, RSL1D1, RSPRY1, RSRC2, RTTN, RUVBL1, RWDD4, SAMD15, SAMD8, SAMM50,
SAP30BP, SAP30L, SAP30L-AS1, SAR1A, SAR1B, SART1, SART3, SASS6, SBDS, SBDSP1, SBNO2, SCAMP3, SCAND2P, SCAND3, SCARNA2, SCFD1, SCNM1, SCO1, SCRN3, SCYL3, SDAD1, SDF4, SDHAF1, SDHAF2, SDHB,
SDHC, SDHD, SDR39U1, SDR42E1, SEC13, SEC14L1, SEC22B, SEC23B, SEC23IP, SEC24A, SEC24C, SEC31A, SEC61A1, SEC61G, SECISBP2, SELENOK, SELENOO, SENP5, SENP7, SERBP1, SERINC1, SERINC5, SERP1, SETD4, SETD6,
SETDB1, SETDB2, SETX, SF3A1, SF3A2, SF3A3, SF3B1, SF3B2, SF3B5, SFSWAP, SFT2D1, SGO2, SGTA, SH2B1, SHKBP1, SHQ1, SIKE1, SIRT2, SIRT6, SIRT7, SKP2, SLC15A4, SLC20A2, SLC25A17, SLC25A19,
SLC25A20, SLC25A32, SLC25A44, SLC25A46, SLC25A5-AS1, SLC25A53, SLC30A6, SLC30A7, SLC30A9, SLC33A1, SLC35A2, SLC35A3, SLC35B3, SLC35B4, SLC35E3, SLC35H1, SLC37A3, SLC38A10, SLC38A12, SLC38A9, SLC39A13, SLC39A3, SLC39A6, SLC39A9, SLC4A2,
SLC50A1, SLC52A2, SLC60A2, SLC71A2, SLC71A3P, SLC75A1, SLC9A8, SLF1, SLFN5, SLIRP, SLU7, SLX1A, SLX1B, SLX4, SLX9, SMAP2, SMARCAL1, SMARCD1, SMCHD1, SMG7-AS1, SMG8, SMIM26, SMN1, SMN2, SMU1,
SMUG1, SND1, SNF8, SNHG10, SNHG11, SNHG20, SNHG6, SNIP1, SNRNP200, SNRNP27, SNRPA1, SNRPB, SNRPB2, SNRPD1, SNRPD3, SNRPE, SNRPG, SNU13, SNW1, SNX1, SNX17, SNX19, SNX29, SP140L, SP2,
SPAG8, SPATA2, SPG11, SPHK2, SPICE1, SPIN3, SPOPL, SPPL2A, SPSB2, SPSB3, SPTLC1, SPTY2D1, SRBD1, SREK1IP1, SRFBP1, SRP14, SRP19, SRP54, SRP72, SRPRA, SRRM2, SRSF2, SRSF4, SRSF5, SRSF9,
SSB, SSBP1, SSR2, SSR3, SSRP1, STAM2, STAMBP, STAT1, STAU1, STIP1, STK11IP, STK16, STK36, STK38L, STK4, STK40, STN1, STOML1, STOML2, STRAP, STX10, STX16, STX16-NPEPL1, STX18, STX18-AS1,
STYXL1, SUB1, SUGT1, SUMO1, SUPT20H, SUPT3H, SUPT4H1, SUPT5H, SUPT7L, SURF1, SURF2, SURF6, SWSAP1, SWT1, SYAP1, SYF2, SYMPK, SYNJ1, SYNJ2BP, SYNJ2BP-COX16, SYVN1, SZT2, TACO1, TAF10, TAF11,
TAF12, TAF13, TAF1A, TAF1B, TAF1C, TAF2, TAF7, TARS2, TASP1, TATDN1, TATDN3, TBC1D13, TBC1D15, TBC1D19, TBC1D22A, TBC1D7, TBCE, TBCEL, TBL3, TBP, TCEANC2, TCOF1, TCP1, TDG, TDP2,
TECPR1, TECPR2, TEFM, TENT2, TERF2, TERF2IP, TES, TESPA1, TEX10, TEX22, TFB1M, TFB2M, TFG, TFIP11, TFRC, TGOLN2, TGS1, THADA, THAP1, THAP10, THAP2, THAP5, THAP6, THAP9, THOC5,
THSD1P1, THUMPD3, TIGD4, TIMM10, TIMM10B, TIMM17A, TIMM23, TIMM8B, TIMM9, TIMMDC1, TINF2, TIPRL, TLN1, TM2D3, TM9SF1, TM9SF2, TM9SF3, TM9SF4, TMA7, TMBIM4, TMBIM6, TMCO1, TMED10, TMED2, TMED7,
TMED7-TICAM2, TMEM101, TMEM102, TMEM115, TMEM116, TMEM127, TMEM128, TMEM129, TMEM147, TMEM14B, TMEM160, TMEM161B, TMEM167A, TMEM175, TMEM179B, TMEM184C, TMEM186, TMEM198, TMEM198B, TMEM203, TMEM208, TMEM209, TMEM222, TMEM223, TMEM234,
TMEM33, TMEM39A, TMEM41A, TMEM41B, TMEM59, TMEM67, TMEM68, TMEM69, TMEM94, TMEM9B, TMF1, TMUB1, TMUB2, TMX2, TMX2-CTNND1, TMX3, TNFAIP1, TNKS, TNRC6A, TOB2P1, TOMM20, TOMM22, TOMM5, TOMM6, TOP3A,
TOP3B, TOPBP1, TOR1A, TOR1AIP2, TOR1B, TOX4, TPD52L2, TPGS1, TPRKB, TPT1, TPX2, TRA2B, TRAF1, TRAFD1, TRAIP, TRAPPC1, TRAPPC10, TRAPPC11, TRAPPC12, TRAPPC2, TRAPPC2B, TRAPPC4, TRAPPC6B, TRIM35, TRIM4,
TRIM41, TRIM44, TRIM61, TRIP13, TRIP4, TRMT10B, TRMT10C, TRMT11, TRMT112, TRMT13, TRMT1L, TRMT2A, TRMT44, TRMT6, TRMT61A, TRNT1, TRPT1, TSC2, TSEN15, TSG101, TSLIG1, TSLIG3B, TSNARE1, TSNAX, TSNAX-DISC1,
TSTD1, TTC1, TTC13, TTC14, TTC17, TTC23L, TTC31, TTC4, TTC9C, TTF1, TTI1, TTI2, TTK, TTLL1, TTPAL, TUBGCP3, TUBGCP4, TUBGCP6, TUFM, TUSC2, TUT1, TUT7, TVP23B, TWF1, TXLNG,
TXN2, TXNDC17, TXNDC9, TXNL1, TYW1, TYW1B, TYW2, TYW5, U2AF1L4, U2SURP, UACA, UBA2, UBA52, UBA6, UBA6-DT, UBAC1, UBALD1, UBE2F, UBE2F-SCLY, UBE2G2, UBE2J2, UBE2V1, UBE3B, UBE4A, UBFD1,
UBL5, UBL7, UBLCP1, UBOX5, UBR1, UBR2, UBR4, UBR7, UBXN1, UBXN2B, UBXN6, UBXN8, UCK1, UCKL1, UFD1, UFM1, UGGT1, UGGT2, ULK4, UMPS, UNC45A, UNC50, UQCR11, UQCRH, UQCRQ,
URB1, URM1, USE1, USF1, USP10, USP11, USP16, USP20, USP30, USP32, USP33, USP38, USP4, USPL1, UTP11, UTP14A, UTP23, UTP25, UTP3, UTP4, UTP6, VAC14, VCF1, VCF2, VCPIP1,
VIRMA, VMA12, VMA21, VMP1, VPS11, VPS13B, VPS18, VPS25, VPS26C, VPS33B, VPS37B, VPS37C, VPS39, VPS4B, VPS53, VPS72, VTA1, VTI1A, VWA8, WAC, WARS1, WAS, WASF1, WASH5P, WASH7P,
WASHC3, WBP11, WDPCP, WDR1, WDR11, WDR18, WDR24, WDR25, WDR3, WDR31, WDR35, WDR36, WDR37, WDR45B, WDR48, WDR53, WDR55, WDR70, WDR73, WDR83OS, WDR90, WDR93, WRAP53, WRAP73, XAB2,
XPC, XPNPEP3, XPOT, XRCC4, XRCC5, XRN2, YAE1, YBEY, YES1, YIF1A, YIPF2, YIPF3, YIPF4, YJU2, YJU2B, YKT6, YME1L1, YRDC, YTHDF3, YWHAB, ZBED8L, ZBTB17, ZBTB26, ZBTB3, ZBTB37,
ZBTB43, ZBTB48, ZBTB49, ZBTB5, ZBTB6, ZC3H10, ZC3H13, ZC3H18, ZC3H4, ZC3HC1, ZCCHC7, ZCCHC9, ZCRB1, ZDHHC4, ZDHHC7, ZER1, ZFAND2A, ZFC3H1, ZFP3, ZFP37, ZFP41, ZFP62, ZFPL1, ZFYVE1, ZIK1,
ZKSCAN1, ZKSCAN2, ZKSCAN3, ZKSCAN4, ZKSCAN7, ZKSCAN8, ZMPSTE24, ZNF100, ZNF101, ZNF12, ZNF121, ZNF124, ZNF132, ZNF134, ZNF138, ZNF141, ZNF143, ZNF155, ZNF16, ZNF160, ZNF17, ZNF174, ZNF175, ZNF180, ZNF184,
ZNF189, ZNF195, ZNF197, ZNF2, ZNF202, ZNF205, ZNF211, ZNF213, ZNF22, ZNF221, ZNF222, ZNF223, ZNF224, ZNF225, ZNF226, ZNF227, ZNF229, ZNF23, ZNF230, ZNF233, ZNF234, ZNF235, ZNF239, ZNF251, ZNF252P,
ZNF256, ZNF26, ZNF263, ZNF264, ZNF266, ZNF268, ZNF274, ZNF276, ZNF277, ZNF283, ZNF284, ZNF286A, ZNF3, ZNF304, ZNF324, ZNF324B, ZNF333, ZNF337, ZNF34, ZNF343, ZNF35, ZNF362, ZNF396, ZNF397, ZNF398,
ZNF408, ZNF416, ZNF417, ZNF419, ZNF420, ZNF425, ZNF430, ZNF431, ZNF44, ZNF45, ZNF451, ZNF460, ZNF461, ZNF470, ZNF473, ZNF485, ZNF490, ZNF493, ZNF496, ZNF497, ZNF501, ZNF502, ZNF506, ZNF511, ZNF512,
ZNF513, ZNF517, ZNF519, ZNF528, ZNF530, ZNF543, ZNF546, ZNF547, ZNF548, ZNF549, ZNF551, ZNF552, ZNF557, ZNF561, ZNF562, ZNF564, ZNF568, ZNF569, ZNF572, ZNF578, ZNF579, ZNF580, ZNF581, ZNF584, ZNF585A,
ZNF585B, ZNF586, ZNF587, ZNF593, ZNF594, ZNF597, ZNF599, ZNF605, ZNF616, ZNF622, ZNF653, ZNF669, ZNF670, ZNF670-ZNF695, ZNF671, ZNF677, ZNF684, ZNF691, ZNF696, ZNF7, ZNF70, ZNF707, ZNF724, ZNF740, ZNF747,
ZNF749, ZNF770, ZNF772, ZNF773, ZNF774, ZNF776, ZNF778, ZNF780A, ZNF780B, ZNF787, ZNF79, ZNF791, ZNF800, ZNF805, ZNF808, ZNF814, ZNF815P, ZNF829, ZNF830, ZNF836, ZNF837, ZNF84, ZNF841, ZNF846, ZNF85,
ZNF850, ZNF875, ZNF880, ZNF890P, ZNF91, ZNHIT2, ZNRD2, ZPBP, ZPR1, ZRANB2, ZSCAN12, ZSCAN16, ZSCAN20, ZSCAN21, ZSCAN22, ZSCAN23, ZSCAN25, ZSCAN9, ZSWIM3, ZSWIM8, ZZEF1
